# Charcot-Marie-Tooth disease type 2S

Organism: Homo sapiens
Source: Orphanet rare diseases and associated genes

A rare subtype of axonal hereditary motor and sensory neuropathy characterized by progressive distal muscle weakness and atrophy of both the lower and upper limbs, absent or reduced deep tendon reflexes, mild sensory loss, foot drop, and pes cavus leading eventually to wheelchair dependance. Some patients present with early hypotonia and delayed motor development. Scoliosis and variable autonomic disturbances may be associated.

Associated genes (1):
- IGHMBP2 (immunoglobulin mu DNA binding protein 2): disease-causing germline mutation(s) (loss of function), PMID:25439726

Identifier: ORPHA:443073
Parent terms: is a Autosomal recessive axonal hereditary motor and sensory neuropathy
